Organism: Homo sapiens
Source: Enrichr library Virus-Host PPI P-HIPSTer 2020
Set type: human proteins that interact, or are predicted to interact, with a virus or viral protein
Resource: http://phipster.org/

Genes (48):
AP1B1, AP1G1, AP1G2, AP2A1, AP2A2, AP2B1, APP, ATM, B2M, BAG3, BRCA1, CD55, CSNK2A1, CTNNB1, EGFR, ELAVL1, EP300, ESR1, FN1, GGA1, GGA2, GGA3, GRB2, ICAM1, ITGA4,
LILRB1, MCM7, NPM1, PAICS, PFAS, RAD23B, SFN, SIRT1, SRC, STAT1, STAT3, SUMO2, TERF2, TRIM28, VCAM1, VCP, VHL, YWHAB, YWHAE, YWHAG, YWHAH, YWHAQ, YWHAZ

Set: Encephalomyocarditis virus hypothetical protein
